# decreased sodium export

Organism: Schizosaccharomyces pombe
Source: PomBase single-locus phenotype annotations

A cellular process phenotype observed in the vegetative growth phase of the life cycle in which the export of sodium ions out of a cell occurs to a lower extent than normal.

Genes whose perturbation gives this phenotype (1):
- nhe1 (plasma membrane/prospore membrane sodium ion/proton antiporter Nhe1/Sod2): nhe1-T144A (amino_acid_mutation, Not assayed or wild type, Substance quantification) PMID:23836910; nhe1-H367A (amino_acid_mutation, Not assayed or wild type, Substance quantification) PMID:9622480; nhe1-H367R (amino_acid_mutation, Not assayed or wild type, Substance quantification) PMID:9622480; 5 more

Identifier: FYPO:0001722
Synonyms: decreased cellular sodium export; decreased sodium export during vegetative growth; decreased sodium export from cell; decreased sodium ion export; reduced sodium export
Parent terms: is a abnormal sodium export
